Organism: Homo sapiens
Source: Enrichr library Rare Diseases GeneRIF Gene Lists
Set type: genes associated with a disease
Resource: https://www.ncbi.nlm.nih.gov/gene/about-generif

Genes (10):
ABCA3, MGP, NAPSA, RUNX3, SCGB1A1, SFTPA1, SFTPA2, SFTPB, SFTPC, SFTPD

Set: Pulmonary surfactant protein B deficiency of
